Organism: Mus musculus
Source: Enrichr library ChEA 2022
Set type: target genes near binding peaks of a transcription factor in ChIP experiments
Resource: https://maayanlab.cloud/chea3/

Genes (2372):
Ankrd46, Arl5a, Yaf2, Ppif, Arl6ip6, Gosr2, Rbks, Trmt1, Tmem106c, Cd63, Thap1, Sirt1, Snrpe, Cdk7, Pkd2, Pgam5, Ccny, Vamp3, Shoc2, Aktip, Ccdc124, Bmp8b, Tjp1, Prkar2a, Myog,
Dnmt3a, Nup98, Rad1, Cdk4, Hunk, Klhl25, Dpp8, Pafah1b2, Nek7, Atf2, Ly6g6d, Msto1, Plaa, Bag3, Rps23, Chchd4, Lrrc41, Rcbtb2, Tceal8, Ap4s1, Clspn, Trim25, Tcf15, Dnm1l, Nck1,
Qprt, Smg5, Hipk1, Ptdss1, Rufy1, Smc5, Rps2, Dld, Aig1, Acadsb, Commd7, Rpl10a, Rnps1, Kif23, Ccs, Polg2, Mcm3ap, Prcc, Cul3, Sestd1, Setd5, Sycp3, Ptbp2, Gmnn, Usp9x,
Vps35, Mapk6, Sumo3, Vav1, Hif3a, Prnp, Pkn1, Plekhm1, Ovol2, Wdr37, Rapgef6, Sf3a2, Cct7, Retsat, Lap3, Snx13, Timm13, Nol11, Ints6, Son, B4galt2, Rnf41, Gsr, Tead1, Aasdhppt,
Cep68, Ankrd52, Gtpbp8, Ankrd11, Mcl1, Letm1, Sc5d, Aup1, Ythdf1, Arf4, Ubap2, Cerk, Ift81, Sidt2, Mef2d, Spata22, Acly, Capn7, Tmod3, Drc4, Polg, Suclg2, Serinc3, Asf1b, Vps4a,
Mgat5, Emd, Cyp7b1, Lgr4, Sufu, Itgb1, Ube2d1, Tmem117, Mlycd, Klhl23, Brwd1, Crebzf, Shprh, Ddah1, Prkar1a, Ube2b, Tbc1d9b, Hsd17b12, Zcwpw1, Arhgef18, Rsrc1, B4galnt3, Rnf14, Repin1, Cables2,
Irf6, Dcbld2, Ptov1, Mdk, Ube3c, Ttc9c, Cct5, Schip1, Leng8, Sdha, Rps7, Smndc1, Pdhb, Nxn, Tbc1d9, Gfpt2, Polrmt, Uqcrc1, Gfod2, Grin2d, Exoc4, Dpm2, Ctbp1, Cstb, Fkbp3,
Rexo1, Ptpn2, Crtc3, Usp22, Alpk3, Tcta, Rps16, Ehhadh, Ubr2, Adi1, Ppp4r2, Bcl7b, Sec14l4, Ppid, Topors, Tram1l1, Cyb5d2, Abhd5, Ccnt2, Fbxw8, Pdia6, Zfp28, Lims1, Tmem127, Klf16,
Ak3, Crebbp, Cds2, Trim27, Ube2o, Adprh, Surf4, Arl2, Unc119, Pitpnb, Vps26a, Mrpl54, Mpzl1, Sec24a, Frs2, Mtmr4, Parn, Syf2, Usf2, Snx27, Ankrd54, Atn1, Pstk, Wwp1, Slc12a2,
Mpg, Def8, Zbtb39, Me2, Ttc21b, Cimap1a, Eif4e, Rsbn1, Pwp1, Xpo7, Chrna7, Bptf, Cdc50b, Cyp2r1, Tbc1d5, Tmed10, Slc27a2, Pex6, Nup214, Samd10, Mcat, Eif2s2, Galnt11, Pdia3, Srp19,
Dgkq, Mib1, Tnfsfm13, Ccdc106, Ndufa6, Ube2l3, Slc30a9, Tomm20, Arrdc2, Cttn, Cklf, Atpaf2, Lsm3, Rps27, Rpl23, Dusp19, Fbxo45, Stx12, Adar, Ppib, Birc3, Vangl2, Zbtb44, Mansc1, Slc25a39,
Ube2n, Pcbd2, Bcl2l1, Fbl, Cbfb, Cgrrf1, Bcas2, Zbtb41, Ttll9, Zbtb43, Pank4, Pkp3, Bbs2, Mrpl17, Ebpl, Dmwd, Zfand5, Aldh16a1, Pml, Abhd10, Slc3a2, Atf1, Sf1, Sltm, Ltc4s,
Laptm4a, Pes1, Ntan1, Top2b, Nploc4, Wdr41, Napb, Eef1e1, Chchd6, Sf3b3, Lsm7, Agbl3, Igf2bp1, Nudt19, Ccm2, Psmc3, Ints2, Tsr2, Thoc7, Wdr75, Lrig3, Usp40, Ndufb8, Zcchc3, Ptms,
Snx2, Cep57, Arfrp1, Srp68, Atp13a1, Dnajc19, Kcnq2, Rbp7, Nsmaf, Ddx11, Heatr3, Uimc1, Rab14, Porcn, Manba, Smo, Smox, Dhfr, Git2, Ints8, Polr3e, Snx17, Tmem41a, Tln1, Mta2, Crtap,
Pms1, Nisch, Nmd3, Brd8, Dhx15, Neil2, Ndufa12, Ptdss2, Ppt2, Sod1, Swap70, Ap4b1, Pak2, Mesp2, Lmln, Mrps6, Rpl18a, Trafd1, Atrx, Gtf3a, Trpc1, Crtc2, Npepps, Tpt1, Azi2,
Ifrd1, Xrn2, Cbx1, Cept1, Tob2, Tbrg4, Irak1, Mast2, Ttc14, Rcn2, Cryzl1, Cmas, Rpn1, Taf12, Pnrc2, Actr8, Clpp, Sp2, Entpd2, Tigd5, Cerkl, Api5, Psmd14, Sil1, Copb1,
Rcc1, Map3k2, Lrp5, Mreg, Galk1, Pafah1b1, Tsc22d4, Elavl1, Ptpn4, Timm9, Zc3h14, Pim3, Atad3a, Slc30a5, Tsku, Bbs5, Amfr, Psmd11, Hs1bp3, Rac2, Foxh1, Fbxl15, Tigd2, Set, Srrm1,
Gsto1, Rrm2b, Ddx28, Dtwd2, Pmvk, Pan3, Scrn3, Cacybp, Supv3l1, Tead2, Raly, Nhlrc1, Ranbp1, Tagln3, Rbm39, Ak2, Tyro3, Rpl22l1, Stat3, Stk38l, Thap4, Nfkbia, Rnpep, Rps19, Ttc33,
Rpsa, Dido1, Mtfr1, Mdfic, Zcchc9, Irf2bp1, Chrac1, Sox30, Lancl2, Tex10, Tmem50b, Aven, Ep400, Mrps28, Mrps35, Ddx6, Ell, Rad18, Nipsnap1, Ltb4r2, Cdca7, Slc9a8, Nkiras2, Stard7, Gtf3c3, Fip1l1,
Cnot7, Mybl2, Lonp2, Bbx, Rwdd1, Gabbr1, Rhot2, Lrrfip2, Ppm1g, Trappc4, Tpst2, Psma2, Crot, Ptges3, Rgs20, Acot2, Etv4, Sacm1l, Bcas3, Poldip2, Nipa2, Tns3, Snrpd1, Kctd17, Cyb5r2,
Tor1a, Cox7c, Cks2, Arl8a, Vangl1, Slc15a4, Rpl3, Trim41, Nucks1, Eif5b, Fbxl18, Ppp2cb, Degs1, Josd2, Ccdc34, Ctdsp1, Tm7sf3, Man1c1, Actb, Polr2c, Nudt8, Nudt3, Atf4, Rpl24, Fbxo3,
Btf3, Syt9, Pnn, Mtch2, Phospho2, Ipmk, Nenf, Fech, Rmi1, Slc25a3, Cln6, Rdh14, Lrch3, Rfxap, Rnf170, Rhbdd3, Mkrn2, Zic5, Bclaf1, Chd6, Uap1, Ndufs7, Bri3, Zzz3, Rabep1,
Glt8d1, Slc27a4, Trim65, Tkt, Dazl, Ergic1, Exosc6, Rfk, Actr1a, Scyl3, Endog, Hp1bp3, Cdv3, Usp5, Cbx5, Ppm1b, Capns1, Pigp, Arid1a, Tdrd3, Prpf19, Raver1, Mllt11, Lrrc3, Adck2,
Anapc11, Afg3l2, Rdh13, Dph3, Alas1, Vrk2, Fgfbp3, Carf, Senp2, Gramd1a, Spata6, Ddx54, Uprt, Sub1, Scmh1, Btaf1, Cnnm3, Dnajc2, Pros1, Rabggta, Grhl2, Glg1, Gtpbp2, Mgrn1, Rpl22,
Srrm2, Dync1h1, Ranbp17, Psma1, Abca2, Srprb, Comtd1, Fbxl4, Cggbp1, Hip1r, Vbp1, Rab24, Trim28, Nudcd2, Syngr2, Psmd6, Bag5, Neurl2, Abcb4, Tnip2, Gpd1l, Tjap1, Zswim4, Fubp1, Ccnb2,
Thap3, Ddx50, Strn4, Bub3, Zbtb24, Trit1, Cnnm1, D2hgdh, Sdhb, Fhod3, Pkn3, Stk25, Renbp, Slc29a3, Ror2, Dym, Phtf1, Jak1, Nsd1, Ddx24, Tmem147, Snx14, Rab39b, Stard3nl, St6galnac2,
Aplp1, Gpr107, Ccna2, Stip1, Tmem17, Smarcd3, Psmb2, Btrc, Sephs2, Cbr3, Blm, Ift52, Fbxo41, Adsl, Mzf1, Tspan3, Eif4a2, Eif1, Tmem87b, Txnl1, Psmd9, Cdkl3, Yars2, Ina, Malt1,
Napa, Ptpn11, Fbxo34, Cox6c, Arl6ip1, Pmaip1, Mrps2, Sema4d, Dync1li2, Prdx3, Zcchc7, Sqstm1, Mbtps2, Ctcf, Ehmt1, Cep63, Mrpl44, Thumpd1, Pmf1, Psmd7, Arhgap8, Cbx7, Piwil2, Steap2, Rpn2,
Mocos, Carm1, Appbp2, Mib2, E4f1, Znhit1, Supt16, Drg1, Tcf12, Smarcc2, Plcg1, Yrdc, Thnsl1, Rpia, Psip1, Aldh3a2, Sohlh2, Zmynd12, Wasl, Nap1l1, Cul1, Auh, Prkcsh, Usp14, Akt1,
Kif24, Sirt2, Adamtsl1, Pfkl, Gmps, Eif5a, Ddx42, Poldip3, Sfi1, Fbxw5, Dhps, Mcrs1, Gkap1, Gna13, Ptpmt1, Slc35a1, Fes, Axin1, Xpo5, Ubfd1, Sdad1, Vps4b, Eif2s1, Acat1, E2f5,
Cmtm4, Dstn, Abcb8, Zbtb40, Rps11, Ncaph2, Ppp1r15b, Tspan32, Ahctf1, Scyl1, Tmem33, Tspan15, Scamp1, Setd6, Cpeb1, Serpinh1, Mpv17l, Dag1, Pkd1, Ctbs, Tmem60, Ddx21, Wbp11, Arih2, Snx3,
F2, Casp6, Anapc4, Nek4, Rab11b, Spo11, Smu1, Rpl15, Rplp1, Cfl1, Fndc4, Dmtf1, Trex1, Mdm4, Fkbp9, Trim26, Atp1b3, Vps37a, Hsp90aa1, Usp3, Cops2, Bri3bp, Socs3, Sf3a3, Trip13,
Bbs7, Med28, Pank2, Zbtb26, Spata1, Gsk3a, Khdrbs1, Map4k3, Tfg, Mrpl3, Arhgap12, Rbck1, Nfyb, Timm44, Nxf1, Mat2b, Ccar1, St13, Seh1l, Smad5, Tmc4, Prdm4, Med25, Rnf8, Golga5,
Evpl, Ncoa5, Adam15, Rps6kb1, Ubl3, Rai1, Zfp62, Ggnbp2, Zdhhc5, Ifngr1, Dffb, Ppp6c, Pcf11, Klhl8, Pigx, Bub1, Zfp64, Rcn1, Tm2d2, Pi4k2a, Lamc2, Hdac2, Hmgcr, Senp1, Arf5,
Cdc25a, Usp48, Dcp1b, Exosc2, Casp8, Lrrc27, Fbxo31, Nhlrc2, Rps15a, Rpl14, Pus7, Anxa7, Mrps30, Dnajb4, Prpf4, Fbxo30, Ube2d3, Fbxl20, Polr3h, Cry1, Rbak, Trim7, Vsig2, Dhdh, Pcmt1,
Ppp3r1, Clptm1, Wee1, Thtpa, Nme2, Ebna1bp2, Lamp1, Ubap2l, Masp2, Dazap2, Parp16, Dpy19l4, Ddb2, Tcerg1, Poln, Zc3hav1, Fbxo6, Ccdc117, Sspn, Usp47, Rprm, Fgfr1op2, Tal1, Inpp5d, Bicd1,
Tmem9, Osbpl2, Mars2, Gorasp1, Lysmd4, Gmds, Rab11fip5, Ldlrad3, Inpp5f, Nmnat1, Prmt1, Epm2a, Zbtb2, Rpl27a, Usp13, Pcnp, Xrcc1, Agpat2, Cops7b, Stx17, Mrps15, Palb2, Calr, Igfbp4, Speg,
Sucla2, Rnf141, Rad51, H6pd, Src, Sipa1l1, Clcn7, Ndufs2, Stk3, Sfpq, Ociad1, Rbm22, Lrrc14, Ube2j1, Kpna4, Mrpl37, Spag4, Lats2, Cbs, Acp6, Dixdc1, Med31, Adam19, Alg9, Tbc1d20,
Hsp90b1, Tmc6, Rbm17, Usp45, Bcam, Exoc2, Il17d, Ing4, Eea1, Tulp2, Cc2d1b, Aatf, Rad54l2, Coxfa4, Nr1h3, Chordc1, Mdn1, Lrpap1, Snrpa1, Smyd2, Smc6, Phactr2, Rpl30, Gps1, Sfrp4,
Fcho2, Pdcl3, Cnot6, Wdfy1, Ddost, Zc3h11a, Rnf146, Prpf40a, Oaz1, Nek9, Sin3b, Chuk, Perp, Cryl1, Nedd1, Uxs1, Stam2, Sod2, Tspan13, Ppp2r1a, Trim44, Itch, Arl6ip4, Trim52, Thoc3,
Ndufc2, Pnpla8, Ncapd3, Rps29, Stmn3, Tbc1d14, Pigl, Capn2, Rps27a, Iqgap2, Maz, Tra2a, Cpne1, Slc35b2, Eaf1, Got1l1, Vill, Clk4, Nipa1, Pcbd1, Dhx32, Rab12, Acadl, Ankrd27, Arhgdia,
Appl1, Atg16l1, Serf2, Slc25a4, Zxdc, Scamp5, Dync2li1, Cfdp1, Vps54, Fahd1, Nptn, Eif2b5, Gucy1a2, Cripto, Ppm1a, Fjx1, Cdh3, Atp6v1g1, Psmd1, Eif4h, Cul4a, Copg2, Papola, Slc25a32, Senp5,
Yipf4, Itsn2, Lypla1, Tpi1, Tacc1, Cuedc1, Mcfd2, Ctsl, Acot6, Gspt1, Ankrd39, Elovl7, Fbxo8, Smad1, Stx3, Cebpg, Gtf2a2, Ppp1r16a, Wdfy3, Mdm2, Tef, Vps37b, Abl1, Cldn4, Hbegf,
Edc4, Atp2a2, Apbb1, Ankrd13d, Clk1, Hsp90ab1, Pdcd2, Xpa, Mta3, Luc7l, Mtx2, Dip2c, Ahcy, Ube2s, Vps11, Dtd1, Gna12, Pja2, Prdx6, Klhl26, Snx4, Ttpa, Sephs1, Aarsd1, Tcea1,
Asb13, Clint1, Nipbl, Clstn1, Ptpn1, Mier3, Fto, Plod3, Kcnb1, Zfx, Alg10, Mta1, Arl8b, Gtf2ird1, Eng, Gga3, Ryk, Metap1, Sfrp5, Sf3b1, Slc27a3, Gnaq, Cdc42se2, Aldh5a1, Gstz1,
Tmco4, Ccdc86, Ppa2, Hspbap1, Atxn2l, Mga, Skp2, Nfxl1, Nap1l4, Ptp4a1, Hsf1, Cd81, Akap9, Psmd3, Zfp3, Dusp16, Atp6v0a2, Tnpo2, Rpl32, Casd1, Farp2, Ndufa10, Rplp2, Serbp1, Glrx2,
Amigo1, Ndufab1, Pdrg1, St3gal5, Ogdh, Ipp, Epm2aip1, Map2k5, Slc35c1, Ralgps2, Rpl7, Pkdrej, Gtpbp1, Gpr150, Snrpb, Kctd3, Upf1, Adarb1, Ythdf3, Esrrb, Tnks, Rnf168, Zmynd19, Zkscan3, B4galt1,
Pebp1, Trpc4ap, Ulk1, Supt5, Mmp11, Mtrf1l, Mlh3, Fzr1, Phc3, Rnf103, Kctd5, Hspa4, Sec13, Kif5b, Slc25a28, Nrip1, Nab2, Smad4, Gpx7, Tmem45a, Nudt2, Itga5, Mixl1, Cox5b, Rpl11,
Eef1d, Zdhhc3, Rbm43, Sccpdh, Taf15, Rp9, Ncor2, Apoc1, Pak4, Tbk1, Rccd1, Numbl, Commd8, Rft1, Tbcel, Hook2, Irf3, Vamp8, Tram1, Ralgds, Ctsa, Pou5f1, Rpl6, Fzd5, Znhit2,
Cln5, Tiprl, Bnip2, Bicd2, Eny2, Btbd7, Dgke, Nutf2, Insig1, Zpbp, Ap2a2, Paqr9, Cd320, Cdkn2b, Cul5, Tsc2, Mcm5, Suv39h2, Mras, Rpgr, Sec24b, Cldn3, Kpna6, Tlk1, Psme3,
Nln, Fbxw4, Epb41l4a, Tia1, Ercc4, Mybbp1a, Brms1l, Slc19a1, Eefsec, Cpsf1, Cdk2ap1, Frmd6, Bid, Akap8l, Uckl1, Gnl3, Uqcrc2, Efemp2, Tfam, Mtmr3, Gemin4, Tmem168, Brd1, Rac1, Atg4c,
Atad2, G6pc3, Usp8, Abra, Xk, Csnk1d, Ctsb, Tbca, Tex12, Ube2a, Rpl26, Cbfa2t2, Eps15l1, Evl, Cdadc1, Gosr1, Grsf1, Fbxo38, Nudc, C1rl, Slc39a7, Sec61a2, Dgcr2, Ppp5c, Git1,
Abhd8, Ralbp1, Arid4b, Ahcyl1, Terf1, Mmp14, Rbl1, Klhl21, Rpl12, Klhl11, Vps37c, Fbxl14, Rbm6, Zbtb7a, Mtg1, Rps6ka2, Nup54, Fbxo25, Eif4enif1, Coq3, Gpr180, Lpp, Tsen54, Iqcb1, S100a10,
Ddx1, Efs, Spg7, Grwd1, Ranbp2, Kpna2, Mrpl50, Btbd6, Atad5, Tmem183a, Hdlbp, Pklr, Rfesd, Abtb2, Echdc3, Med19, Rab5b, Tex264, Pomt1, Spag7, Rheb, Tubgcp5, Galnt1, Tmed2, Txndc11,
Nudt16l1, Nfya, Gtf3c5, Cbll1, Tm9sf4, Hexa, Wdr36, Fbxo7, Cox8a, Cops8, Rhbdd2, Dvl2, Oxsm, Gtf2h5, Adpgk, Atp11b, Ugdh, Nudt18, S100a16, Smc1b, Cebpe, Zfp2, Acbd3, Msh3, Slc25a33,
Stub1, Rae1, Hdhd2, Tcp1, Srebf1, Leng1, Brd2, E2f4, Dmrt1, Mgmt, Fuca1, Thrap3, Rps20, Crmp1, Nucleolin, Mrpl38, Snrpa, Rab34, Tbx3, Tor1aip1, Eif4g2, Klhl22, Ddx17, Odf2l, Psmd4,
Atp6v0e2, Aco1, Sart3, Unk, Dgat1, Cuedc2, Klf2, Chmp4b, Abcf2, Ndufa8, Dnajb1, Ccnl1, Anapc5, Rab31, B3galt4, Lztfl1, Pter, Exosc3, Adh5, Spaca1, Elovl4, Alg6, Esd, Gab1, Phf20l1,
Gpt2, Keap1, Immp2l, Mon1a, Hes6, Syce2, C1qbp, Tmem121, Ubb, Khsrp, Samhd1, Clec14a, Chgb, Tmem14a, Sel1l, Cstf1, Dennd2a, Smg6, Gfod1, Mrpl4, Tprkb, Thap7, Mpp1, Manea, Hr,
Hspa5, Epb41l3, Gldc, Lsm11, Uba52, Paip1, Fbln1, Fastk, Srxn1, Cobl, Zswim3, Tead3, Gclm, Usp4, Ddi2, Oma1, Ivd, G0s2, Sigirr, Lin7c, Isy1, Ppme1, Rragb, Cox5a, Fastkd5,
Mybl1, Tead4, Alkbh5, Eml1, Parp6, Slc25a25, Ccdc83, Psma7, Ranbp3, Hsf5, Tm9sf2, Fbxl3, Pdxp, Lsm10, Ppp2r1b, Twsg1, Ncstn, Mcph1, Cct4, Pex7, Ssr1, Glmn, Rapgef1, Tmf1, Angel2,
Clk3, Sdhd, Fpgs, Txnrd1, Usp53, Ywhab, Atrn, Cd164, Rab28, Slc11a2, Ube2i, Rhobtb3, Ilf3, Asf1a, Anks3, Smarcb1, Evc, Rnf4, Arfgap1, Dnajc11, Zyg11b, Syn2, Wasf3, Igf2bp3, P2ry1,
Dexi, Ctsz, Nt5c2, Gnpda2, Kifc3, As3mt, St3gal4, Casp2, C1ql1, Osbpl11, Clip1, Ipo7, Rbm18, Gas2l1, Gltp, Inpp1, Cbx3, Opa1, Glo1, Tk1, Ss18, Mthfd1l, Ttc8, Lrp10, Ccne2,
Hace1, Rps5, Cdk9, Nrf1, Gcsh, Rpl27, Tfrc, Ttyh2, Rcbtb1, Galm, Ada, Eral1, Cmtm3, Ruvbl1, Rps12, Rpl13, Arpc5l, Mtr, Canx, Mrpl36, Mrpl12, Psma6, Hsf2, Ift122, Plk4,
Ern1, Gorasp2, Zfp1, Lztr1, Irak2, Sec11a, Ppp2r5a, Dus4l, Sf3b2, Tpr, Dnaja2, Arpc1a, Pi4k2b, Esco1, Ctf1, Tarbp2, Gcdh, Rps14, Ctps2, Pgm2, Ankrd40, Mrpl11, Mapkapk3, Fmn2, Sos1,
Taf5, Dleu7, Etv5, Bag4, Trappc6a, Pdcd10, Gak, Josd1, Npepl1, Foxj3, Rps18, Bik, Fubp3, Scand1, Fanca, Rhbdf1, Lsm8, Eid2, Ilkap, Exoc5, Atox1, Mbd1, Ralgps1, Iqce, Vapa,
Gprc5c, Ssna1, Rnf17, Mpdz, Trnt1, Dnajc18, Mtdh, Slc16a11, Fbxo9, Ndel1, Asph, Fgf22, Atp6v0b, Stil, Phf14, Rnf10, Ndufb10, Psmd12, Ppp1r3f, Spint2, Tbl1xr1, Prpf8, Nckipsd, Cdkn1c, Pdia4,
Dera, Mrpl19, Btg3, Morf4l1, Crk, Slc25a30, Uqcrq, Tpp2, Asns, Tssk6, Ckap2l, Impdh1, Zcrb1, Pum1, Thnsl2, Aggf1, Psd4, Bud13, Chst10, Llgl1, Snapc2, Ube2z, Asb3, Gatad1, Zdhhc13,
Nup85, Lman2, Galnt7, Impa2, Actn4, Rxra, Zhx1, R3hdm1, Gnb1, Smpd4, Mad2l1, Slc23a2, Psma3, Ier2, Dip2a, Cdk2ap2, Ppp2ca, Dhx35, Rad23b, Hook1, Mdh1, Apex2, Yod1, Tsg101, Chd9,
Atad1, Rnaseh2c, Anp32e, Zscan22, Scamp2, Sh3gl1, Lrrc45, Prkar2b, Etaa1, Snx24, Paics, Nono, Ddx56, Eid1, Rab43, Unc50, Trmt5, Rab18, Slc4a7, Dynll2, Znrf2, Cpsf2, Zdhhc16, Bax, Rnf11,
Rpusd2, Gadd45gip1, Pkn2, Nrbp1, Setx, Dgcr8, Mrpl51, Fnbp1, Msh4, Kcnk7, Cnot4, Csnk2b, Scoc, Tax1bp1, Stc2, Bap1, Cdc42, Iars2, Rif1, Uros, Osbpl1a, Igf2bp2, Ly6e, Stk16, Pcbp2,
Msh6, Trappc6b, Klf15, Ahsa1, Sox18, Ddx20, Efna4, Dusp7, Nup210, Jagn1, Mis12, Rpl18, Sgpp1, Cpt2, Fnip1, Isg20l2, Xpot, Prdx2, Rad21, Ddx27, Rhob, Pop7, Rbm7, Armc1, Sf3a1,
Tcp11l1, Top2a, Ptcd3, Prr7, Pdhx, Cadps, Mbd4, Dnajb9, Ube2g1, Pcgf3, Wdsub1, Cib1, Sema3f, Rpl29, Eif2ak4, Stx18, Espn, Sec63, Tbc1d12, Otub1, Pttg1ip, Pomt2, Ppan, Prdx1, Snx1,
Plekhb1, Glul, Hspa12b, Sap30l, Coasy, Map4k5, Hdac11, Sh3gl2, Tmem80, Smyd5, Pskh1, Aga, Ngly1, Ltbp1, Trdmt1, Ece2, Traf7, Boc, Cndp2, Tom1, Pdap1, B4galnt4, Furin, Il17b, Rps3,
Srp9, Cltc, Nin, Pard6g, Tbc1d10a, Agps, Oxa1l, Det1, Nf2, Nr0b2, Ercc5, Ankrd28, Coro1b, Cul7, Hhat, Rexo4, Cct8, Elmo3, Mphosph9, Stxbp4, Tst, Brf1, Inhbb, Il23a, Mrps18a,
Dennd4c, Klhl9, Parp1, Trim33, Copz1, Pdlim1, Bok, Uhmk1, Mcm6, Anapc1, Ndufv2, Eppk1, Mppe1, Nanos1, Arpp19, Mbd3, Mrps26, Tmem115, Mtmr7, Nlrx1, Hibadh, Dolk, Atxn7, Ctnnal1, Zfyve19,
Ifnar1, Sycp1, Slc26a2, Cdan1, Rabac1, St7l, Cnot3, Iws1, Arrdc1, Cnbp, Dlst, Zdhhc20, Dynlrb1, Slc25a10, Cyba, Utp18, Dis3, B3galnt1, Rbl2, Foxo1, Brd7, Toe1, Blvra, Ube2m, Mettl3,
Mkln1, Rc3h1, Rrn3, Hmgcll1, Cmtm7, Ogfr, Fxr2, Igf2r, Slc25a36, Aurkb, Pcbp1, Kctd13, Wdr5, Usp10, Ikbkg, Coro7, Chic2, Kpnb1, Ccdc50, B3galt6, Dennd1a, Eef1a1, Bloc1s1, Gmeb2, Gabarapl1,
Rab5a, Lsm4, Tacc3, Itfg1, Dlat, Poli, Nr2f6, Derl1, Asb6, Rab22a, C1galt1c1, St6galnac6, Ube3a, Rras2, Rbm3, Ssr3, Mus81, Parvb, Senp6, Lat2, Pgpep1, Dnttip1, Ptk7, Lonp1, Vrk1,
Nfyc, Zdhhc17, Birc6, Lman1, Reep3, Hars2, Mgat2, Agl, Cks1b, Gca, Smarce1, Kif1b, Mtmr9, Prdm5, Erh, Slc25a21, Bphl, Rbm41, Tpd52l2, Pom121, Siah2, Supt6, Adcy7, Phf20, Rpl23a,
Med4, Ilf2, Terf2, Cct6a, Fmr1, Gng11, Tipin, Wtip, Ahnak, Pten, Capn10, Slc18a1, Zgpat, Ccnjl, Tex261, Hspd1, Srpk1, Dnajc8, Pgs1, Incenp, Atp9b, Prpf4b, Mettl4, Nme4, Aamp,
Cdx1, Mgat3, Mmd, Topbp1, Zmym1, Fbxo42, Nudt4, Hspa8, Echdc2, Reep5, Ndor1, Gaa, Trap1, Atxn10, Rsl1d1, Pik3cb, Slc30a10, Bfsp1, Arc, Idh3a, Mef2a, Nudcd3, Marveld2, Klhdc3, Acbd6,
Psap, Tmem165, Ssu72, Znrf3, Spata2, A4galt, Hint1, Lamb2, Pick1, Syt14, Fxn, Rnf149, Pink1, Dicer1, Pycr2, Smpd1, Zbed4, Cpsf6, Psmd2, Mettl9, Gbx2, Extl2, Itm2b, Myo5a, Ssb,
Hmgn1, Pdcd7, Gpatch2, Marcksl1, Rev1, St14, Apc, Tor3a, Ppp3cb, Usp19, Vps36, Rpl8, Kcnk1, Sfxn2, Cog8, Pou3f1, Gnpat, L1td1, Arf6, Dhx9, Psmb7, Tm2d1, P2rx2, Xrcc6, Map2k4,
Bcl7c, Crtac1, Spry1, Pabpn1, Jph4, Dek, Scrib, Nub1, Psat1, Man2c1, Ttll12, Fbxw2, Cbx2, Trim39, Arpc2, Tpm4, Wdr3, Rps6, Hat1, Ciapin1, Usp7, Fau, Dtx3, Cops4, Rbbp4,
Rad23a, Ndfip1, Cyfip2, Clpx, Tmem134, Usp46, Fbxo4, Tob1, Cdca7l, Kdelr1, Zfand6, Arfip2, Robo4, Trim35, Bag1, Kctd18, Maf1, Flot2, Prph2, Taok1, Ttf2, Ppp1cb, Zwilch, Trappc3, Gadd45a,
Dazap1, Ptpn9, S100a4, Gnl2, Fnbp4, Plagl2, Elavl2, Srf, Ldhb, Zfand2a, Prr3, Akt1s1, Zmynd11, Cebpb, Cops7a, Rps27l, Nolc1, Slc16a3, Txn2, Zbtb1, Acads, Hspa9, Pias1, Nol7, Spryd3,
Ddx59, U2af1, Actg1, Slc25a11, Ireb2, Rnf44, Zkscan2, Ppp2r5d, Slc30a1, Sf3b4, Wrn, Vdac1, Foxn2, Tmbim1, Trmu, B4galt6, Hspa14, Tspan17, Ppp1ca, Rad50, Mnd1, Glrx5, Cep72, Pacs2, Rdx,
Vash2, Acad8, Ttyh3, Hddc2, Lrrc47, Nup50, Kpna3, Trmt11, Slain1, Rpp25, Cse1l, Rpl37, Abce1, Cfl2, Socs6, Tmem64, Dars2, Tmed8, Dse, Eif4e2, Thap11, Usp28, Mlf2, Pdk1, Sac3d1,
Ubiad1, Rpa2, Nckap1, Flii, Fem1c, Errfi1, B3galnt2, Metap2, Ddx4, Pmpca, Pank3, Tmem38b, Nlgn2, Sema5b, Slc25a5, Rps21, Cdcp1, Rpe, Cox7a1, Vcp, Rab4a, Mapk8ip3, Brca2, Bnip3l, Denr,
Rpl36, Mtpn, Llgl2, Zranb2, Alg8, Mfng, Gipc1, Prmt6, Lrrc42, Pdcd5, Slc25a42, Tmed1, Tmed5, Adck5, Tmem185b, Trim8, Icam4, Ddb1, Leng9, Rgmb, Ttc32, Nfkbil1, Net1, Atic, Arcn1,
Zkscan1, Pus3, Jmy, Boll, Tmem70, Psmc6, Junb, Bak1, Zdhhc4, Sulf2, Slc25a46, Clip4, Farsa, Tnrc6a, Pxn, Arf1, Pnpla2, Msrb2, Snai3, Ext2, Glt1d1, Klhl34, Bag2, Fis1, Cyld,
Calm1, Lefty2, Commd1, Nfatc3, Cenph, Nhej1, Arl10, Atp6v1c1, Ankrd6, Uqcrfs1, Ewsr1, Klhl24, Lyl1, Txndc5, Ddx5, Hif1a, Zfyve16, Slc39a4, Coq2, Fasn, Sbds, Nck2, Cbx6, Manbal, Itpk1,
Faim, Cox18, Tmem135, Plxnb1, Brpf3, Zmat3, Slc25a15, Stk31, Ppia, Itpkc, Tardbp, Ndufs3, Fzd6, Rpl28, Actr5, Rufy2, Wtap, Dtl, Alg1, Tspyl1, Cdr2l, Wrnip1, Psmc4, Ift88, Xrn1,
Rab1b, Mtmr12, Pnpt1, Phb2, Trim72, Tor2a, Cdc27, Ovca2, Spast, Hps6, Lsm6, Ccni, Syngr1, Tmed3, Ruvbl2, Arv1, Eif4g1, Tnrc6b, Eif4a3, Rnf138, Sh3glb2, Fkrp, Mtcp1, Rpusd1, Tubb6,
Mark2, Arhgap17, Slc35b4, Fkbpl, B4galt4, Acox1, Ankrd26, Dnajb6, Dnd1, Map3k3, Eef2, Foxm1, Sumf1, Wbp4, Rhot1, She, Comt, Dusp11, Baz1b, Csnk2a2

Set: ZFX 18555785 ChIP-Seq MESCs Mouse
Study: PMID:18555785
